K48-linked polyubiquitin modification-dependent protein binding
Xenopus laevis, Gene Ontology annotations

Binding to a protein upon poly-ubiquitination formed by linkages between lysine residues at position 48 in the target protein.

Identifier: GO:0036435
Parent terms: is a polyubiquitin modification-dependent protein binding
Aspect: molecular function
Evidence codes: IEA electronic annotation

Genes annotated directly (3):
- mindy1.L (MINDY lysine 48 deubiquitinase 1 L homeolog): enables, IEA
- mindy2.L (to MINDY lysine 48 deubiquitinase 2 L homeolog): enables, IEA
- mindy2.S (to MINDY lysine 48 deubiquitinase 2 S homeolog): enables, IEA
